Gene group: Rad3/xpd-like dna helicases (RAD3)
Species: Drosophila melanogaster
Database: FlyBase gene groups
Identifier: FBgg0001584
Parent terms: subgroup of Dna helicases (DNAHEL)

Members (3):
- CG11403 (uncharacterized protein)
- Rtel1 (Regulator of telomere elongation helicase 1)
- Xpd (Xeroderma pigmentosum D)
